Disease: 46,XY sex reversal 8
Species: Drosophila melanogaster
Database: Alliance of Genome Resources disease annotations
Description: A 46 XY sex reversal characterized by an XY karyotype, phenotypically female genitalia and failure to develop secondary sexual characteristics at puberty including menstruation that has material basis in homozygous or compound heterozygous mutation in the AKR1C2 gene on chromosome 10p15.1.
Identifier: DOID:0111773
Synonyms: 46,XY DISORDER OF SEX DEVELOPMENT DUE TO TESTICULAR 17,20-DESMOLASE DEFICIENCY; male pseudohermaphroditism due to deficiency of testicular 17,20-desmolase; SRXY8; TDD
Parent terms: is a autosomal recessive disease; is a 46,XY complete gonadal dysgenesis
Evidence codes: IEA electronic annotation

Associated genes (4):
- ARY (Aldo-keto reductase on Y): implicated via orthology, IEA based on AKR1C2 (Hsa), AKR1C4 (Hsa)
- CG10638 (uncharacterized protein): implicated via orthology, IEA based on AKR1C4 (Hsa)
- CG10863 (uncharacterized protein): implicated via orthology, IEA based on AKR1C2 (Hsa), AKR1C4 (Hsa)
- CG9436 (uncharacterized protein): implicated via orthology, IEA based on AKR1C2 (Hsa), AKR1C4 (Hsa)
